Organism: Homo sapiens
Source: Harmonizome dataset ENCODE Transcription Factor Targets (part 4 of 4)
Set type: transcription factor
Association: target gene-transcription factor associations by binding of transcription factor near transcription start site of gene
Measurement: transcription factor DNA-binding by ChIP-seq

Genes, continued:
BCL2A1, LINC01548, CYP4Z2P, CSNK2B, IFT140, DKK1, ABCC2, BAZ1A, FGL1, ARHGAP11B, PPA2, PIK3CD, CD47, H2AC16, DNAJC1, NPHS1, MAGI3, OSR1, NR4A2, LOC100289361, GRM6, HS3ST6, FZD7, MROH8, B3GNT3,
MIR3925, NFXL1, CAPN2, LRRK2, PDGFD, EPS8, LSS, MIR7-3HG, CUX2, H3C8, MAGEH1, FZD5, C3orf80, PIWIL3, ARHGAP45, ANKRD34C, NPEPL1, CACNA2D1, CANT1, COMMD2, BACE2, LHB, LNX2, BASP1, DHPS,
MTHFS, PLPP5, CRLF2, PGBD2, NTN4, PCOLCE, NR1D1, FAM43B, GABRB2, EIF2A, IGF2BP2, DAB2, CCDC169, MIR3667HG, PLOD2, BCCIP, PA2G4, FBXO3, ELMO1, JPH4, HTR1D, DUX4, ACTA1, B4GALT2, NUP85,
DIO3, AKAP10, LMTK1, DNAJB5, GCM2, CPLX3, PANK4, HMX3, ADORA2A, PIGQ, ODAD1, MTOR, NKAIN2, CCDC137, C1QL2, ACER2, CARNMT1, ZSWIM9, EPHA7, FAM131C, DMPK, ASS1, ELAC1, CHMP5, GHSR,
MIR1205, IQCK, ATG7, AMBRA1, GABRA5, YJU2, MIR30A, POGLUT2, MIR1184-1, CAMK4, ABCC6P1, CBFB, C5orf22, ALKBH3, FSD1L, ASB7, ARPC3, MSH3, ACER3, EPHB1, MRPL13, CNOT2, MSRA, PGAP3, MBOAT7,
FCGR2A, CLSTN2, FZD1, HERC2, OSBPL6, AMD1, EML3, NPC1L1, PLEKHH2, CTCF, LRP10, CMTR2, MCCD1, PILRB, DOC2A, LINC00471, MORN3, DDX20, AGBL5, GLS, ETV7, BATF2, MIR3618, FAM167A, ABCG1,
CEP152, CC2D1B, CRABP1, AP2S1, POU6F2, NABP2, BRINP2, ECHDC2, HESX1, OPCML, GOLGA2, KCTD14, CASP6, MIRLET7BHG, NEK4, NRDC, NDUFB1, ARL2-SNX15, MAN2A2, APBA1, PCDHB1, AOPEP, MAGOH, FUCA2, FER,
ISL1, EFCAB12, NADK2, MIR92B, LOC100289511, FAM169A, PNPLA3, HOXB3, HABP2, LYPLAL1, GPR158, NHSL3, LHX4, ALG1, HOXC9, GGCT, FUZ, LOC81691, ARL8A, GEMIN5, RTL8C, MRS2, APOE, CSF1, CEP162,
LOC729506, HLA-E, HPS1, BEX5, RACK1, BOP1, ATP5IF1, ITM2C, DDR2, GMCL1, MAGED2, HLCS, NRP2, DPF2, LMBR1, GRSF1, IL15RA, C2orf42, CCNY, GAREM2, C2orf69, MCHR1, GEMIN8P4, AMT, FAM124B,
IL10RA, MAP1LC3A, NARS2, CSTF1, BMF, MRPL33, ABCD3, ERCC4, MIR1257, CLIP1, EIF2AK3, IKZF1, ADGRD2, DUS4L, PLEKHG2, LEPR, HOXD4, IZUMO1, GTPBP1, ALDH1A3, CD99P1, EIF4EBP3, MIR4426, NABP1, ATP11A,
LOC644172, NCK1, NSMCE4A, PDE3B, AKR7A2, ADAM15, LINC00526, GATA3, FGF1, ELP6, MIR3176, MAF, DSC2, CIAPIN1, DTX1, AP3B2, MIR4453, MYO7A, CAPS2, AKT1, NCKIPSD, OTUD4, DRAXIN, CYFIP1, CEP57L1,
CACNA2D2, CENPK, PIK3CG, LSM11, ABHD12, MYCN, NPTXR, DDX23, GGH, LEKR1, IRS2, LRRC42, GTF3A, ATF7IP, EFS, GPR139, DDX1, ARMC5, LUC7L, LRRC28, MTMR12, METTL9, LOC644961, DDX50, INO80C,
NFS1, PBRM1, LOC399815, GAL3ST2, CDK12, ATXN1L, ANKMY2, COLGALT1, PLEKHH3, PAK1, IDI1, SVBP, PHF20, LRRC24, ALDH2, DCC, DOCK9, PDCL3, BDH1, LOC442497, SELENOI, DCAF10, LOC339529, SLX9, DDX11L2,
NPPC, DEAF1, CRLS1, ADAMTS7, ANKEF1, PLEKHA4, WDR97, MYO5C, APPL1, KLC2, APPL2, KNOP1, APOA5, RIOX1, CCL2, MIR22HG, MIR4651, L2HGDH, ABHD2, ECT2, MYCNOS, NEURL3, KIAA1143, BCAS2, CYRIB,
KIF2C, CPLX2, FLJ22184, HMGB3, PDCD1LG2, MEIS2, FAIM, CAMK2N1, FBL, PDE3A, PKLR, CCDC7, HTRA4, PLCXD3, H4C14, FOXQ1, CXCL5, PIK3R2, GPR62, GPR153, CTSO, EFNA1, DCTN5, HMG20A, CXXC4,
PI16, ERCC6, PDCD1, MKRN2, ATF5, NIF3L1, MIR3655, ABCB4, NCAPG, GIMAP7, ABCG4, NES, EEPD1, PLA2G12B, FABP3, EIF4EBP1, HAND1, NDUFA8, AMER2, PLBD1, ADCYAP1, MIR4254, ADGRG6, H2BC14, CDC42SE1,
DLEU1, COL20A1, AGPAT1, DLD, IGSF21, CTXN1, MAFG-AS1, EMILIN1, PIGO, MYO1C, DENND11, COX20, GOLGA6L10, NFE2L2, HIGD2B, MAPK8, LETM2, IFITM1, NBR2, C1QTNF1, KCNJ12, LOC100507462, FOXD3, INCENP, KCNQ2,
PCBP4, GP6, UQCC4, BICRAL, MRPL23-AS1, IFIH1, FNDC4, MIR21, ACP6, CA12, AMIGO3, JAZF1-AS1, PHKG2, MBNL3, KIF19, KIF3B, ESM1, CEP170B, CA4, ALS2, KRTCAP2, ERICH1, BBLN, DUS2, ARHGAP15,
PGM2L1, ACHE, GMPS, CHSY3, LOC101928991, LSM2, KCNK3, GDF11, ATP5MC2, CCNO, ERV3-1, BARHL1, PGD, LINC02902, BUD13, ARPC5L, FFAR2, KPNA3, CPLX1, MAMDC2, E2F5, DENND1B, KLHL22, CHD2, MAU2,
MFAP3L, MOB4, JHY, DHX15, ESRRA, HTR3A, LTC4S, IL17RD, MAPRE1, FAM13A, AR, NHS, LOC100132356, FAM227A, GPR35, LINC00494, NMI, CYSLTR1, ERMARD, CCDC61, LGR5, KIF5A, B3GNT4, ANAPC15, MIR4714,
VPS26C, NXF1, IGFBP7, ADAR, P2RY8, GEN1, ORAI3, EVA1C, LINC00221, CASP3, MIR149, MMUT, AMIGO2, MIR449B, ARAP3, NOSTRIN, LOC100288181, HAS3, DKFZP434J0226, ITGBL1, C11orf91, CORIN, CFL2, DSN1, MEIS3,
CHST4, FAM8A1, FBXL14, LCP1, NBPF9, FLYWCH2, ZNG1C, H2AC19, IER3IP1, HOXB2, GMEB2, CENPC, NUP54, DSCAML1, ELL2, EMC3, ABCA12, FICD, MEMO1, LOC339803, GPC1, ADPRS, DZIP3, KLHDC1, DIMT1,
CDC37L1, KCNH8, FST, CETN4P, OXGR1, NF2, PLIN5, CCDC146, EIF3D, GTF2IRD2B, FAM89B, BIRC7, LRIG3, ADGRE1, MIDN, CAGE1, CNN2, ANO10, NIPAL3, CPNE5, NCDN, GEMIN8, DCTN1, ATXN8OS, NDUFB9,
EIF4A3, CHMP7, OXA1L, CIART, CYREN, PABIR1, DHX35, GRK4, FBXO6, CMTM7, PGAM2, ATP8A1, EEFSEC, ARF6, MIR3605, DRAM2, GABRA2, COPS4, C16orf86, KPNA2, MIR1324, KATNAL2, MIR3665, LRRN1, GTF3C4,
ABCC13, KLHL14, HIRIP3, CNOT1, LRRC2, NUDT4B, NSMCE3, BCAT1, CDC73, FBXL17, PHAX, IDNK, C8orf33, FRMPD4, LRRCC1, DDX60L, KREMEN2, LPCAT1, GLI4, CDK5R2, LOC100505622, BAG5, ARCN1, C19orf73, C1orf216,
ATP5PD, MIR632, AGO1, LRTM2, BCAM, PGRMC2, PIP5K1C, PHOX2B, FAM124A, GJC1, CORO2A, C12orf75, COTL1, INTS3, DENND1C, MX1, PEAK3, FAM234B, AGAP2, CPSF6, MIR1284, EIF4A2, MINDY1, IRAK3, NOL3,
KLK10, C6orf120, CGGBP1, MRPL15, CENPM, ARNT, CLK4, CNTN2, MAT2A, CDCA7, ERCC5, CHM, FAM20B, NCF1, G6PD, E2F7, CENPO, NOMO3, ABCF1, H3-3A, AHNAK, GPR39, CHIC2, FBXO8, ANAPC11,
CEACAM1, MAN2C1, LOC730102, MRTFB, GUCY1B1, ACAT2, LOC100506804, DIO2, FDX2, CHAC2, HNRNPU, PCNT, NARF, COL14A1, NOL8, LOC642236, MKS1, POU2F2, LOC100130987, HOXD9, FOXL2NB, CCS, CNOT4, LSAMP, ARID3C,
LOC100130093, PINX1, F10, CHEK2, PEBP1, HMGN4, MIR374A, KAT6A, ATP6V1E1, PJVK, AUP1, C6orf118, COG1, FAM24B, FCGR2B, DOHH, DLX4, CDH6, PEX26, NKX3-2, CCDC62, CDCA8, LOC145783, DTNB, FUOM,
PFN2, ATG10, FKBP1B, PLGLA, ARK2N, CASC3, POU4F1, MAP3K6, ALDH1L2, LLGL2, NYAP2, LRFN3, MNT, PDZD9, ARHGEF19, NRCAM, AGRN, FERRY3, ERCC6L, MBTPS2, DCDC1, GCH1, LGI4, MIR29A, HAND2-AS1,
EVX1, PAIP1, LOC729609, KCNN4, CDPF1, GK, GLP1R, NOP58, DNAJC7, NAA25, EVA1A, ADGRF2P, FBXL18, DUSP14, ANGPTL4, CHL1, GARRE1, FYB2, ADAMTSL2, BGN, ELP4, MIOS, NDUFC2, PCIF1, IL6,
PLEKHB2, NPEPPS, NCBP1, PMAIP1, FOXF1, PLEKHA8, AP2A1, APPBP2, MINDY4, H3C10, CSRP2, PLEKHH1, ATAD1, POLG2, ENTREP2, NKX6-1, MCOLN1, OAS3, HSH2D, HOXB6, LDLRAD4, CARHSP1, NUF2, ATOSA, COL6A2,
LINC02693, CSNK1A1, H19, DAG1, ILF2, LDHC, NFKBIB, KCNB2, PAPSS2, LPL, ABLIM2, C9orf78, PIEZO1, LRRC37A3, DMRTA2, MARCHF7, PCDH8, FMC1, CCNL2, GLIPR1L1, NUTF2, MORN4, PET117, B3GALNT1, LAMTOR2,
LINC02381, IRX2-DT, GORASP2, EPB42, PCM1, MIR629, GABRQ, MID2, ERBB3, CYB5R3, CCDC159, NBEAL1, ETV5, MYL12A, KIF1B, PATZ1, HDAC9, ETV4, BRD3OS, EPS15, ARHGAP20, ATE1, PCNX2, LMO7, MGAT4B,
ASCC3, DES, FOXI2, CERK, ARHGAP6, CDH8, MIR3179-1, CDK5R1, COL4A2, CFAP206, PCDHA10, DNAJC5B, ESRP2, CNNM1, MINDY3, DDA1, FTSJ1, BCL9, CFAP58, ANKRD6, ARL6IP4, CHI3L2, MLLT11, H2AC8, C1orf54,
DECR2, LCN15, MTUS1, MRPL46, CYTH2, EFNB2, LARGE1, MIR4669, LRRC45, FMNL3, IPO11, SHLD1, MAP1A, CHST6, HAPLN4, LHX2, CDC42, SLF2, NUS1, EPHA4, KHNYN, FBXO38, LGI2, ADARB1, FGR,
PPARA, POLN, KCNG3, B3GNT6, MIR3908, EIF1AY, DND1, CFLAR-AS1, MTIF2, PKN3, ERFE, CCNJ, MIR4328, DNM1P41, PDHX, EDC3, MCM6, CHD3, CNOT7, DMAP1, HSCB, MIR3158-1, LCMT1, AMZ1, GOLPH3L,
FLJ43681, NXT2, LOC100507424, FKBP8, CHSY1, MYOD1, OTOAP1, LIMA1, FBXW9, ARMC7, KHDRBS3, NME1-NME2, EMP2, TLNRD1, NCAPD2, ACBD6, EXOC6B, MRM2, PHLDA1, CFAP61, MIR4674, KIAA1958, CTSA, KAZN, COL4A4,
ORAI2, ISCA2, FLJ16779, KDM4D, MON1B, MCHR2, NELFE, AGAP1, EXOSC7, CEP83, GAMT, BEND3, CFAP298, EMCN, LOC100506801, GRIN2C, MIR4536-1, LINC00052, PACSIN2, NIPA1, IFI27L2, JAKMIP2, EMX1, NFKB2, ABCG8,
MED10, HRH3, GBA1LP, ETHE1, OGDHL, CCDC6, SMIM45, MXI1, CCDC102B, POLRMT, MIR125A, PDGFB, CAVIN4, CDIP1, FOXS1, FXYD3, ARL6, FASTKD5, CRY2, CDC25A, LOC646903, NKTR, PMS2P2, NRTN, NEUROD2,
BBC3, LOC286059, PMS1, MRPS18C, GGCX, CAMK1, FAM53C, HRH2, PNP, CTBP2, FBXO43, MICU2, LOC389033, H2BC11, GIMAP5, FAH, LCK, PCOTH, RIPOR3, FGF3, LOC285074, KCNQ4, ORMDL2, DGKD, ALKBH6,
GIMAP6, APLF, FMNL2, PKD2, OAT, PI4KAP2, MPG, DCLRE1A, CDC40, NRAS, C19orf25, ME2, NEUROG1, ELMO3, CLDN3, FAM184A, HCN4, CD70, PIPOX, MGC2889, OST4, C1QBP, GRIA1, FLJ42627, MAPKAP1,
GARIN5A, CWC15, CTNNA1, CER1, FLYWCH1, HERC2P3, ECHDC1, DDX11, FASTKD3, DYNLL1, CHD6, MT1E, COA6, HOXA11-AS, ASF1B, DHRS4L1, MCTP1, HP1BP3, NHP2, FNBP1, MAPK4, GP1BB, FAAP20, KRTAP5-10, CDKN2A-AS1,
MOCS1, GPR173, DCUN1D4, ARL5B, IL27RA, HLA-G, HNMT, KCNJ2, ABHD14A-ACY1, C1QL4, AZGP1, MIR3913-2, GCAT, GCOM1, MAOA, DNAL4, HIGD1A, DPY19L2P3, LBR, HS3ST3B1, MIR3193, HCST, CXCL10, ANKRD11, LOC100129931,
KLHDC8B, GRHPR, CCNG2, CLVS1, CSNK1G3, MARF1, BIRC3, KIF18A, DEF8, EIF4H, CBX6, CHUK, CNNM3, BORCS7, CLTA, ITSN2, HDAC3, AK3, LIG1, CCZ1, MRPS30, FGF7P3, PIGT, BLCAP, MIPEP,
DUSP22, HMGB2, MIR542, JPH2, FILIP1L, IL4I1, IL20RA, OARD1, GLB1L, COQ10A, IGSF8, NUPR2, FAS, PITPNM1, HSD17B11, FMR1, IQSEC1, ADHFE1, C1orf74, NKAPP1, NMNAT1, HCFC2, EPOP, DOC2B, HNRNPL,
HNRNPH1, EXOSC9, MSX1, ACBD5, ADAP1, CDS1, CFAP119, HSPG2, DPH3, CDC20, H4C2, NAA15, FAM138B, KCNK10, ASTN1, NUDT16L2P, CSF2RBP1, LRRC56, NR2F6, LGALS8-AS1, PLA2G1B, MRPS16, NIPAL1, CH25H, LTV1,
MARK4, POLR3H, ART4, OGFRL1, DHX36, ABCC6, GADD45B, MIR146B, PCNA-AS1, DNAJA4, DUSP4, ERICH6, PGM1, FAM86C1P, HSPA4, GRIA3, EMC10, LOC392232, PHIP, NT5C2, EGFEM1P, CLGN, CLBA1, ERGIC1, CCDC180,
DENR, BACC1, ARC, MIR4645, LRWD1, CNBP, DDX21, CLINT1, GREB1, KLF3, CACNA1E, DPY19L2, CD151, CLSTN3, KIRREL1, FOXA1, FETUB, PLBD2, EMC2, MIR4750, C1orf50, FANCG, PDPR, DAPK2, HSPBP1,
DHRS11, NODAL, PDS5B, HAUS7, GLRA3, MIR4741, CARD16, ANO2, NOP9, LOC613038, ADAMTSL5, CPZ, CTDNEP1, DHX40, CLEC2D, LINC00261, EID2B, NFKBIZ, LOC256880, PDE2A, NPY4R, JAKMIP1, KLC1, PGF, ARHGAP10,
HSDL2, GALNT4, FMN2, DANCR, ETNK2, PHF5A, STEEP1, C2orf68, NCOA4, CLASP1, FGGY, PNO1, CORO2B, MRTO4, LAMA5, KCTD21, FBLIM1, HCRTR1, EXOSC8, DIS3L, NGRN, CNTNAP3B, CSNK1E, IGF2BP1, NPHP3-AS1,
HOXC5, ADGRA2, BTN3A2, HNRNPA1L2, GNB1, OTX2, ODAD2, POLR3K, KLF5, LGR4, MRPL18, PEAR1, CCDC178, METTL26, CES5AP1, COL21A1, APOB, MIR545, MIR4754, INSYN2B, GPM6A, MRPS17, PKIB, ARHGAP25, DAGLA,
IRF1, LRRC4B, CHCHD7, CEP41, LOC100287846, ERCC8, ACSM6, CIMIP2C, ADGRG2, HRH1, BRCA1, EBAG9, OTX1, CHPF2, MTM1, MATN3, BRWD1, BBS7, CCDC121, NUAK1, PLEKHM1P1, INTS11, MED12L, LCA5, TMEM272,
MIR99AHG, JOSD2, OR4F29, FRZB, IGSF9, NUP107, GAPDH, MIRLET7I, MTPN, GANAB, MAN1A2, DDIAS, GPD1, EFHC1, NPRL3, ERCC6L2-AS1, AGR3, HCRT, PDIA5, PPFIA3, MIXL1, FHL1, BDNF-AS, CTNNB1, CDK2AP2,
NPHP3-ACAD11, PAQR3, SPOUT1, KLHL25, LAMA3, CREG1, MANSC1, MIR3654, PIR, IDH3B, DNAJC10, FZD10, COX15, HACE1, HS3ST4, APOBEC3B, CYP4Z1, DYRK1B, PDXP, FZD3, DCUN1D5, AEBP1, GLUD1, MIR4787, MDC1,
CYBRD1, NUSAP1, DBP, DCXR, PIAS2, SAMTOR, ECHDC3, CDKN2B, BRF2, LYAR, KCNQ1OT1, HPS4, LINC00111, PLCXD1, NUBPL, BLVRB, AGBL2, CECR2, LOC284837, EPOR, HINT3, ITGA11, COL25A1, ILDR2, H3C11,
ADRA2A, SAXO6, IDH2, LOC100507377, NCR2, PHKB, GFRA2, MRPL52, KCNA6, MR1, COQ3, C12orf57, DUSP23, MIR99B, DPH7, KLF8, EXOC1, PAAF1, FAM24B-CUZD1, NPM2, KDM8, CEP70, ABLIM3, GGTLC2, ACP5,
MRPS18B, GPR85, NLGN1, LOC100287015, CA5BP1, AJUBA, ERI1, MIR4638, GM2A, MIPOL1, ITIH3, MRPL24, PPFIA4, ENDOD1, CFAP53, POLR1G, NUP160, MICU1, CNDP1, C17orf75, POF1B, ATP6V0A4, BTN2A1, MGLL, FOXB1,
DCUN1D3, GTF2IP1, HMGN3, KLHL8, FAM221B, ACADL, CCDC38, HCRTR2, CSPG5, CEACAM5, ANKS3, FOXJ1, APLN, GTF2B, C10orf95, CROCCP3, GPR50, PMVK, MT1DP, AXIN2, EEF1DP3, GHITM, PDZD4, HDDC3, MED31,
EDA, LOC645513, CD55, IMMP1L, C4orf46, AFMID, LIN7A, FRA10AC1, CCDC50, CLK2, CAPG, F13A1, MYO1E, ODF2, CLEC11A, COG5, CZIB, BRCC3, PFDN2, EIF2AK2, ANKRD13D, LOC729911, ISG20, LRRC36, AICDA,
BBS12, CHORDC1, METTL13, NMU, NBEAL2, B4GALT3, DYSF, CLPTM1L, HPRT1, CILK1, TEKTL1, SPRING1, EAF1, PDGFRA, MRPS33, LHFPL3, MIR3180-2, STMP1, EIF4G3, MAPK8IP2, CYTOR, CDCA3, ARMCX5-GPRASP2, IRAK1BP1, ACD,
ANO5, LOC100286922, CCDC9B, OSGIN1, KAT7, POLE3, COX7C, DLX1, LINC02870, PHETA2, PUM3, NDOR1, EVC2, HNRNPA1P10, CHST11, PI4KB, CSMD1, POM121C, ARL4C, AKAIN1, ITSN1, C12orf42, DNER, BIN1, LOC100131289,
MIR302C, CBFA2T3, SNU13, NAA38, TWNK, IRF4, AREL1, HOXD11, MIR3131, ARL6IP6, GPBAR1, NOL4, RTL8B, DTYMK, NLK, MTA2, CAMK2A, GMFG, OLFML2A, C16orf95, NDUFB7, MSTO2P, IRF2, MIR548AD, PIF1,
CCDC71L, NKX3-1, FAM193A, EVPL, LOC100288911, D2HGDH, GTF2H1, IK, LOC728819, DCLK2, LOC285629, GUSBP9, NSRP1, GET4, CASP1, CA9, PLA1A, DAP, ELL, CTSS, PLA2G6, KIF21A, DNAL1, ASPSCR1, LINC00652,
FBXW10B, MARK2, FSD1, PIM3, CARD8-AS1, KDM4C, CEP131, CRACDL, INO80B-WBP1, AP4B1, DRD3, POLR2B, LOC285626, CCDC88C, CARF, LDLR, BCL2L12, FKBP1A, MYO10, BBOF1, DHX9, PAFAH1B1, INTS8, AP1M2, ARHGAP29,
KIZ, GMEB1, ARHGAP19, POLR1E, IMP4, INSM1, CSPP1, DNAJC14, H2BC18, ACSF3, NIBAN3, MYO18A, DGAT2, PLXDC2, DDX3Y, CWC22, HDHD5, MACROD1, LIPC, MED21, GTSF1, DRD2, ITFG2, CRYBA2, MIR4520-2,
NDEL1, PFKP, IGFBP1, ENG, GNMT, NUP50, HTATSF1, B4GALT4, CYB561D1, PAX9, PGK1, CELF5, CLCN3, KDELR2, PEX2, ATL3, PIBF1, LOC100134368, PBXIP1, GJD3, CENPB, GLCE, NKIRAS2, EPB41, H2BC10,
NOP2, JMJD1C, HSD11B1, HEPH, GIPC1, BCL2L2-PABPN1, GPR20, CLEC4C, AFF1, DTD2, GGN, BSPRY, KDM1B, LIMK2, EPN3, DUOXA2, CYSTM1, GDF10, BBS2, C4BPB, DNM1L, C14orf119, CCDC13, EIF4E3, IRAK2,
LOC400548, CBX4, PARL, ME3, COX17, INTS13, HLA-A, AMIGO1, ECD, FUT7, MOGAT1, MAP2K6, ASXL2, ANKRD27, LUZP2, HLA-DMB, MIR718, ADGRA1, AHI1, ESAM, MIR4715, PLS1, ASB11, METAP1, CHRAC1,
PIWIL2, DENND5B, KCTD5, CCDC136, PLCH2, CUL4A, HNRNPH2, ATG9A, MTA3, B3GNT8, FGFR2, LOC648691, MIR484, HAR1A, GTF2I, CDK9, EIF5A, KLHDC10, ADAMTS4, GRHL2, PCLAF, ANXA1, LOC100133331, MAPK13, CRTC2,
MFSD6, ISM1, DGKZ, MFAP2, BCL2L2, ECSIT, F8A1, MIR196A2, CMTR1, FAM174C, ARFGAP2, LSM6, EN1, HACL2, MAFK, GJA3, ADPGK, PARG, GLB1L3, FBXO4, NKX2-3, POTEKP, EXTL2, CFAP96, GABRG3,
CD160, ARHGAP44, LOC645166, NFAT5, MLPH, KIF20B, PHC3, KXD1, PLEKHA1, CFAP410, DPYSL3, GASK1A, IGFBPL1, NCOA1, ECM1, FAM76B, EIF2S2, ATG101, LOC100630918, C1orf115, KIAA1328, DAPP1, DNAJB1, PFKFB1, LOC100131655,
MORC3, INTS12, CCDC32, DCPH1, CES2, DMXL2, GRIN2D, NDUFV2, LTBP1, LIN9, CYTH3, MIR210HG, DDX19B, GPBP1L1, FOXC1, F2R, AMPH, INSIG1, PCSK1, LAMTOR1, JAGN1, LOC100192426, POC1A, MTRNR2L2, ENTREP3,
JMJD4, KRT4, LINC01963, ABCC5, FBXO32, POLR2F, ARPC5, C11orf87, KIF12, NDUFB4, NMS, NIT1, MIR330, CETN2, LOC100128361, NDUFAF4, DNAH12, AP1M1, VIRMA, BTBD8, KIAA0319L, FEM1B, PIERCE1, NUDT16L1, KCNJ3,
LINC00460, HOOK2, IRS4, LMBRD2, GDI1, FAT4, HPSE2, NUDT14, COCH, CACNB3, GSTT2, HS6ST2, ANK2, SLC9A3-OT1, GAD1, PIM1, PDXK, BANK1, OSTC, C1QTNF12, FAM215A, CHST2, CXCR4, NDUFB11, NFE2,
GAL3ST3, BUD31, AKIRIN2, GPR148, MYT1L, APEH, NPR2, MIR661, FLJ42351, NBPF11, PART1, COA7, ENTPD6, CHCHD1, MED14, MDH1B, MIR129-1, ATOH7, MIR4740, EFCAB6, MAP2, MAPKAPK2, NUDCD1, LRRTM4, CCDC93,
CGREF1, PHB2, HSPA8, KIT, PKIA, NME3, MAL2, ARHGEF15, POU6F1, CCDC71, GINS2, ANGEL2, ARHGAP1, GTSF1L, AKT1S1, HTR2C, CHD1, GRP, BHLHA9, NDUFS1, KHDC1, LOC93622, COL3A1, MFSD11, ARHGEF3,
IFT81, HES3, LRGUK, DERL2, DDX60, MIR3179-3, CLEC18A, HOTTIP, GSDME, OAF, AP3M2, HEATR3, KMT2B, NRF1, MYOZ3, PCSK6, ABCA17P, BOLL, AKAP11, MARVELD2, CD46, H2AC15, GGACT, ALAS1, PDK2,
NKX2-4, KLHL18, DBN1, CISH, PLCB2, CDC123, INHBE, ACLY, MOB3C, CUTA, CD164L2, HIC1, MSANTD2, KLHL23, BARD1, FAM138E, MAGI2-AS3, CTSL, DISP2, MBD3, PIK3R1, CST9, CPNE8, CYP2S1, POMC,
ANKRD39, LOC400940, BMP4, AMD1P2, ANKRD40, CCNT1, ABI2, MIR1258, COMMD3-BMI1, PARD6B, MFSD1, KIF20A, MIR4516, OSMR, PHKA2, MIRLET7A2, CABP1, CHAC1, NMNAT3, MCM8, MIR365B, PACS1, PDZD11, MIR4675, EDA2R,
PIK3C2G, KCNT1, FOXL2, BMPER, CCDC3, CTTN, CCL26, KRIT1, IGSF3, ERC2-IT1, MPZ, LOC401320, DIP2A, PER1, LAPTM5, HSF2BP, GSAP, FLNC, MRPL11, LOC113230, LZTR1, LOC653486, CMIP, ITGB2, FURIN,
PDE4A, ARHGAP17, DPYSL5, ARHGAP12, PDRG1, MIR1470, MRPL41, LMX1B, IL1RAP, ENTPD4, MRPL20, HDGFL2, ACAP3, ARTN, KCNA7, PVALEF, CIMAP1A, GSC2, GSTM4, FDX1, MTMR9LP, MITF, CTC1, LOC100268168, CD59,
DDR1, EHD2, FBLL1, LOC646762, ESCO2, IPO9, GXYLT2, BCL2L11, ANTXR1, NAA60, FRMD3, KLHL9, CASTOR2, HDHD3, KIAA0586, CDC25B, CERS5, MAP3K8, MIR4470, MIR3684, GFI1B, PCGF2, CHST8, CDK10, GLI3,
ANKRD19P, TMEM277P, LGI3, CEP97, ORM1, DIS3L2, CASZ1, BCR, KYNU, DMRT3, ARMC6, AHCYL2, LINC01600, LOC100506178, BPNT1, GAN, MTFR1L, ALDH9A1, CLDN11, PAQR8, LYRM4, MIR1538, PLAAT5, HMSD, F8A3,
MIR4756, DDT, PCYOX1L, CLP1, CCDC39, ANKRD53, AFP, CLK1, LYPD3, CDKL2, GPSM3, MIR4482, MIR7-3, KCNS2, GLO1, MEIS1, GTF2H2C_2, COX7B, ANKRD34A, NEDD4, AAMDC, KY, MARCHF3, ADGRB1, NTF4,
CKMT1A, ARHGDIA, LRRD1, ATP5PB, OTOP2, HMGCR, DYM, FBXL15, GDF5, NIPAL4, DDI2, RAMAC, CALCRL, MIR378D2, NPTX1, MIR4726, ARHGEF40, EIF5A2, DNAJC9-AS1, CLTC, PHF6, EIF2B1, COPS7B, PIGB, HHEX,
MARCHF4, EDEM3, PDCD11, EPHB2, PFKL, ALDH18A1, C19orf12, DNAJC18, MRFAP1L1, MYO18B, ITGA6, NIN, GGNBP2, COX14, GLRX5, KCNIP1, EPHA10, COL9A2, MIR4690, IQGAP1, MED18, PLSCR3, CERS4, LOC100130705, PNMA8A,
NMRK1, CTDSPL, ECI2, FAM111B, CYSRT1, CADM1, NOL9, MAP1S, PABPC1, GPI, MMP14, DGKE, PIGK, PBLD, MIR4763, DEUP1, COL23A1, CCND3, DBX2, BNIP1, EFNA4, MAP3K21, ENC1, MYH7B, DOCK1,
CFAP36, KLHL24, CCDC152, H2AJ, MBD4, CRIM1, NDUFS8, KARS1, LDLRAD1, DQX1, DDX12P, DHRS4-AS1, BTBD3, LRRC58, PIANP, MIR1244-1, LOC100507194, DENND4C, EFNB3, ABHD14B, HDGFL3, DNAJB2, CFAP263, GREB1L, MIR760,
CCDC69, LAD1, PDE8A, ATXN1, ALX4, PMS2P4, MIR3180-5, EXOC5, ACVR1C, P3H3, GARIN5B, MIR3917, LNPK, ATM, MMS22L, IRF5, PARP12, PHYHD1, MROH6, LOC389765, APCDD1, NSUN3, GNAI1, BHLHE40, HELT,
CTBP1, ADCY6, COMMD1, PLCD4, FAM161A, ARHGDIB, FBXL21P, KBTBD7, NRXN2, ARIH2OS, EZH2, MIR3150A, CASP9, LY75, MIR1307, FAM162B, COL6A4P1, GPAM, NDUFA7, DSCR8, NGDN, CCDC169-SOHLH2, PCTP, HAS2-AS1, GFI1,
NEXMIF, PHLPP2, ACYP2, MOCS3, MAPDA, NAA35, ALYREF, CAAP1, MIR211, CPPED1, COX11, COL18A1, IKBIP, IGFBP4, NR4A1, IL32, KLRG2, GPR37L1, FIP1L1, CREG2, POM121L4P, ADAMTS18, PCSK9, PHPT1, LHX9,
GAS7, BLZF1, APOC1P1, FBXL13, IL6ST, INTS6L, CRISP2, PDIA3, DEK, HS2ST1, CFD, FGB, NTAN1, ATP8B5P, DUSP13B, ING4, NOTCH3, PNRC2, PHF12, CBL, KBTBD13, MTRNR2L1, LPAR2, HNRNPUL2, CYBC1,
GNRHR2, LRRC3, FAM86B2, OPRK1, FAM201A, GATM, GPR6, CPEB1, COL19A1, CEBPG, SMIM29, B3GAT1, ADGRF3, GOT1L1, AP1AR, HPN, CD37, BDNF, HCLS1, MAFF, ANGEL1, CAD, ARHGEF10L, HUS1B, AHCY,
PARD6A, IFT20, CLEC2L, MRPL17, ARMCX4, SACK1D, CALCOCO2, HIPK3, EXOSC3, COPS2, WASHC3, LOC284798, NFATC4, LRP1B, BPGM, ID4, PIR-FIGF, MIR144, P2RX7, GATAD2B, DACT2, FBXW11, MAP3K3, MBOAT2, CRCP,
MDFIC, KCNN2, FBXO10, CRELD1, LINC01011, CDH15, ANXA8, ABCB10, FLJ40194, CIB1, LCN10, ACSM3, KANK4, MIDEAS, CRY1, PAQR4, SLC61A1, OSGEPL1, KCNB1, IFNL2, CACYBP, DACT1, ARPC4, PPA1, GALK1,
HELLS, BDKRB1, LNX1, NCAPD3, PIN4, PKP2, MALL, H2BC21, ATP6V0E1, MARS1, DLGAP5, COG3, EDEM2, FKRP, KBTBD6, ALG5, MKLN1, ENO1-AS1, CHMP2A, CENPE, ANKRD20A1, DRC9, DOCK3, PNPLA7, GUCD1,
IPO8, ABCG2, CAP1, PHRF1, C4orf33, CIZ1, FBXO44, ATG16L2, MON1A, GNPTAB, POLR2D, AIF1L, BTRC, CMTM3, FOXA2, DYNC2H1, DIAPH1, FBXO31, ANKRD17, KCNK5, IQUB, HMCN1, GSX1, NPL, ITGA2,
POLR2L, NIPSNAP3A, CASP8AP2, P4HA2, LONRF1, ETV2, ATF7IP2, NR2E1, IGSF1, FOXRED2, PDE4D, PDK4, GPR155, CDC37, LINC00028, MIR365A, METTL23, CHAT, EZH1, ATP11C, LMO3, MAGEL2, LOC100130880, MCCC1, CD52,
INPP5B, EIF3J, CTNNA3, CHRNA4, CMYA5, MIR2116, COXFA4, IPO4, PNKP, MTRNR2L10, CD53, C8G, CFAP221, DNAJC25-GNG10, VPS35L, MUC2, GNG8, COX8A, LY6H, CEP135, KIF13A, CPA4, CCDC102A, CFAP90, NSMCE2,
ATL1, LZTS3, DVL1, ANXA5, HAR1B, CA8, HES2, AKAP5, BAGE2, CD2AP, DIAPH2, ANKRD44, ATP6V1A, FAM66A, PDXDC1, H1-10-AS1, ACVR1, IST1, ERC1, HUNK, CIRBP, CDC16, EFCAB7, PGR, ATP6V1C1,
ARHGEF26-AS1, MIR1282, CELF1, MGC45800, ADAMTS19, ERG, POLB, MIR4646, MT1G, MYO3A, ERICH6B, CCDC106, ING2, MIR4658, MIR4792, POC1B-GALNT4, MIR4505, ETS1, MTERF4, MIR26B, FXYD5, ANKZF1, ACADVL, MIR548H4, DNAI2,
BMX, CATIP, HSPB3, MINDY2, NCOA7, MTX3, CNPPD1, MEOX2, CAPNS1, NELL1, PAX6-AS1, ADRB3, MEX3B, IL27, EFCAB14, ARHGAP19-SLIT1, MIR4757, BMPR2, LRRC75B, LINC02716, LY96, ASB6, MSANTD4, EWSR1, LIN52,
KIAA1191, MT1F, NPNT, MAN2A1, CLPP, IRF3, LOC143666, MAGEA3, P2RX2, DCAF6, ARHGEF17, OCRL, HDAC11, BAHD1, MAPK12, NEU1, KIF3C, CMSS1, MBD5, KLF2, MIR3675, L3MBTL1, GTF2H2C, FOXN2, CD14,
OTUD7B, GNPTG, IGFBP5, MRPL28, MAP7D1, AMH, TLCD3A, PCGF5, DPF3, EYA3, FNBP1L, GADD45GIP1, DICER1-AS1, MADD, PODNL1, LOC100129361, GDE1, C20orf173, AAK1, MICOS10, NUP93, C2CD4D, BAG2, FARP1, CTU2,
PHF20L1, MIR1468, APOL6, EXOSC1, OTULIN, CDH4, EAPP, C2orf15, PGGT1B, BORCS8, IFNGR2, FBXW7, MAIP1, AP1B1, FBXO47, GOLGA5, POLA1, ARRDC2, GASK1B, MTMR8, GSTO1, DDX49, POU2AF3, MIR4276, KANSL1L,
GORASP1, ADGRA3, MYL12B, LDHA, PEX11B, EYA2, CIP2A, GSK3B, NAAA, CIDECP1, MIR762, HMBOX1, METAP2, MTRES1, CREB3L2, FAM24A, ANXA7, PLA2G4A, N4BP2L1, GOLGA1, METTL16, KATNBL1, LRRC47, IL9, ORAI1,
ACOT4, NXT1, CRYBG2, MIRLET7A3, CTSL3P, MRGPRE, NRG1, GATA1, LINC00173, KCTD15, LOC149950, PASK, KDF1, MRPL9, CASKIN1

Gene set: SIN3A
SIN3 transcription regulator family member A. The protein encoded by this gene is a transcriptional regulatory protein. It contains paired amphipathic helix (PAH) domains, which are important for protein-protein interactions and may mediate repression by the Mad-Max complex. [provided by RefSeq, Jul 2008] (NCBI Entrez Gene Database, 25942)
Link: http://www.ncbi.nlm.nih.gov/gene/25942
